# cartilage homeostasis

Organism: Rattus norvegicus
Source: Gene Ontology annotations
Aspect: biological process
Evidence codes: ISO sequence orthology; ISS sequence or structural similarity

A tissue homeostatic process involved in the maintenance of an internal equilibrium within cartilage, including control of cellular proliferation and death and control of metabolic function.

Genes annotated directly (6):
- Comp (cartilage oligomeric matrix protein): involved in, ISS; ISO
- Idua (alpha-L-iduronidase): acts upstream of or within, ISO
- Ift80 (intraflagellar transport 80): acts upstream of or within, ISO
- Mtf1 (metal-regulatory transcription factor 1): acts upstream of, ISO
- Slc39a8 (solute carrier family 39 member 8): acts upstream of, ISS; ISO
- Trpv4 (transient receptor potential cation channel, subfamily V, member 4): involved in, ISO

Identifier: GO:1990079
Parent terms: is a tissue homeostasis
